# ABalp(WBbt:0005865)

Organism: Caenorhabditis elegans
Source: WormEnrichr library Anatomic Associations WormBase 2018
Set type: genes associated with an anatomical structure

Genes (14):
- ceh-13 (Homeobox protein ceh-13)
- inx-3 (Innexin-3)
- lit-1 (Serine/threonine kinase NLK)
- mes-3 (Polycomb protein mes-3)
- mom-2 (Protein mom-2)
- mrg-1 (Mortality factor related protein 1)
- nhr-2 (Nuclear hormone receptor family member nhr-2)
- plp-1 (Transcriptional activator plp-1)
- scc-1 (Sister chromatid cohesion protein 1)
- sdz-33 (F-box associated domain-containing protein sdz-33)
- sdz-36 (SKN-1 Dependent Zygotic transcript)
- sdz-4 (F-box domain-containing protein)
- sun-1 (Sun domain-containing protein 1)
- wee-1.1 (Membrane-associated tyrosine- and threonine-specific cdc2-inhibitory kinase wee-1.1)
